splanchnocranium
Danio rerio, Alliance of Genome Resources curated wild-type expression

Anatomical cluster that is the regional skeletal system of the jaws, hyoid and branchial arches.

Identifier: ZFA:0001216
Synonyms: pharyngeal arch skeleton; pharyngeal skeleton
Parent terms: is a anatomical entity; is a anatomical cluster; part of cranium
Child terms with annotated genes: pharyngeal arch 3-7 skeleton (743); suspensorium (118); mandibular arch skeleton (250); pharyngeal arch 2 skeleton (126); pharyngeal arch cartilage (157)
Aspect: zebrafish anatomy
Further genes annotated only to more specific terms: 921

Genes expressed here (56):
- acana (aggrecan a): (Larval:Protruding-mouth, RNA in situ) PMID:15003632
- atp1a3b (ATPase Na+/K+ transporting subunit alpha 3b): (Larval:Protruding-mouth, RNA in situ)
- calua (calumenin a): (Pharyngula:High-pec, RNA in situ); (Hatching:Long-pec, RNA in situ)
- ccn2a (cellular communication network factor 2a): (Larval:Protruding-mouth, RNA in situ); (Larval:Day 5, RNA in situ)
- col10a1a (collagen, type X, alpha 1a): (Larval:Day 5, RNA in situ) PMID:20053275
- col11a1a (collagen, type XI, alpha 1a): (Hatching:Long-pec, RNA in situ); (Pharyngula:High-pec, RNA in situ)
- col1a1a (collagen, type I, alpha 1a): (Larval:Day 5, RNA in situ) PMID:20053275
- col1a2 (collagen, type I, alpha 2): (Pharyngula:High-pec, RNA in situ); (Larval:Day 5, RNA in situ); 1 more
- col2a1a (collagen, type II, alpha 1a): (Hatching:Pec-fin, RNA in situ) PMID:29750247; (Larval:Protruding-mouth, RNA in situ) PMID:16980978; 2 more
- col2a1b (collagen, type II, alpha 1b): (Larval:Protruding-mouth, RNA in situ) PMID:25281006
- col9a2 (collagen type IX alpha 2 chain): (Pharyngula:High-pec, RNA in situ); (Hatching:Long-pec, RNA in situ)
- col9a3 (collagen, type IX, alpha 3): (Pharyngula:High-pec, RNA in situ); (Hatching:Long-pec, RNA in situ)
- crispld1b (cysteine rich secretory protein LCCL domain containing 1b): (Pharyngula:High-pec, RNA in situ); (Hatching:Long-pec, RNA in situ)
- ctsk (cathepsin K): (Hatching:Long-pec, RNA in situ) PMID:22046029; (Larval:Protruding-mouth, RNA in situ) PMID:22046029
- cyp26c1 (cytochrome P450 family 26 subfamily C member 1): (Pharyngula:Prim-5, RNA in situ) PMID:15979416; (Pharyngula:High-pec, RNA in situ) PMID:15979416; 1 more
- dlx2a (distal-less homeobox 2a): (Hatching:Long-pec, RNA in situ) PMID:16096653; (Hatching:Long-pec, RNA in situ) PMID:25559265
- dre-mir-30c (microRNA 30c): (Larval:Protruding-mouth, RNA in situ) PMID:27471470
- epyc (epiphycan): (Larval:Day 5, RNA in situ); (Hatching:Long-pec, RNA in situ); 1 more
- fgfr1a (fibroblast growth factor receptor 1a): (Larval:Protruding-mouth, RNA in situ) PMID:23850987
- fgfr3 (fibroblast growth factor receptor 3): (Larval:Protruding-mouth, RNA in situ) PMID:23850987
- fkbp10b (FKBP prolyl isomerase 10b): (Hatching:Long-pec, RNA in situ); (Pharyngula:High-pec, RNA in situ)
- foxe1 (forkhead box E1): (Larval:Protruding-mouth, RNA in situ) PMID:19488987; (Larval:Day 4, RNA in situ) PMID:19488987; 1 more
- fxyd3 (FXYD domain containing ion transport regulator 3): (Hatching:Long-pec, RNA in situ); (Pharyngula:High-pec, RNA in situ)
- gja1b (gap junction protein alpha 1b): (Hatching:Long-pec, RNA in situ) PMID:15895415; (Larval:Protruding-mouth, RNA in situ) PMID:15895415
- gpx7 (glutathione peroxidase 7): (Hatching:Long-pec, RNA in situ); (Pharyngula:High-pec, RNA in situ)
- hspa12b (heat shock protein family A (Hsp70) member 12B): (Hatching:Long-pec, RNA in situ) PMID:16968741
- ids (iduronate 2-sulfatase): (Larval:Day 5, RNA in situ) PMID:19761845; (Larval:Protruding-mouth, RNA in situ) PMID:19761845
- im:6911434 (im:6911434): (Hatching:Long-pec, RNA in situ); (Pharyngula:High-pec, RNA in situ)
- kdelr2b (KDEL endoplasmic reticulum protein retention receptor 2b): (Pharyngula:High-pec, RNA in situ); (Hatching:Long-pec, RNA in situ)
- lrp5 (low density lipoprotein receptor-related protein 5): (Larval:Protruding-mouth, RNA in situ) PMID:26121341
- matn4 (matrilin 4): (Hatching:Long-pec, RNA in situ); (Pharyngula:High-pec, RNA in situ)
- mir214a (microRNA 214a): (Larval:Protruding-mouth, RNA in situ) PMID:21288128
- p3h1 (prolyl 3-hydroxylase 1): (Hatching:Long-pec, RNA in situ); (Pharyngula:High-pec, RNA in situ)
- papss2b (3'-phosphoadenosine 5'-phosphosulfate synthase 2b): (Pharyngula:High-pec, RNA in situ); (Hatching:Long-pec, RNA in situ)
- pcna (proliferating cell nuclear antigen): (Hatching:Long-pec, RNA in situ) PMID:16096653
- pdgfrl (platelet-derived growth factor receptor-like): (Pharyngula:High-pec, RNA in situ); (Hatching:Long-pec, RNA in situ)
- plod3 (procollagen-lysine, 2-oxoglutarate 5-dioxygenase 3): (Hatching:Long-pec, RNA in situ); (Pharyngula:High-pec, RNA in situ)
- pold1 (polymerase (DNA directed), delta 1, catalytic subunit): (Hatching:Long-pec, RNA in situ) PMID:16096653; (Pharyngula:Prim-15, RNA in situ) PMID:16096653
- ptges (prostaglandin E synthase): (Pharyngula:Prim-5, RNA in situ) PMID:15576635
- ptgs2a (prostaglandin-endoperoxide synthase 2a): (Pharyngula:Prim-5, RNA in situ) PMID:15576635; (Hatching:Long-pec, RNA in situ) PMID:15576635; 1 more
- ran (RAN, member RAS oncogene family): (Hatching:Long-pec, RNA in situ)
- rargb (retinoic acid receptor, gamma b): (Hatching:Long-pec, RNA in situ); (Pharyngula:High-pec, RNA in situ)
- rchy1 (ring finger and CHY zinc finger domain containing 1): (Pharyngula:High-pec, RNA in situ); (Hatching:Long-pec, RNA in situ)
- rcn3 (reticulocalbin 3, EF-hand calcium binding domain): (Hatching:Long-pec, RNA in situ); (Pharyngula:High-pec, RNA in situ)
- sb:cb62 (sb:cb62): (Hatching:Long-pec, RNA in situ); (Pharyngula:High-pec, RNA in situ)
- serpinf1 (serpin peptidase inhibitor, clade F (alpha-2 antiplasmin, pigment epithelium derived factor), member 1): (Pharyngula:High-pec, RNA in situ); (Hatching:Long-pec, RNA in situ)
- sid4 (secreted immunoglobulin domain 4): (Pharyngula:Prim-5, RT-PCR) PMID:15936329
- slit3 (slit homolog 3 (Drosophila)): (Larval:Day 4, RNA in situ) PMID:25864959
- snai2 (snail family zinc finger 2): (Hatching:Long-pec, RNA in situ); (Pharyngula:High-pec, RNA in situ)
- sox9a (SRY-box transcription factor 9a): (Larval:Protruding-mouth, RNA in situ) PMID:16980978; (Larval:Protruding-mouth, RNA in situ) PMID:25281006; 1 more
- srpx (sushi-repeat containing protein X-linked): (Hatching:Long-pec, RNA in situ); (Pharyngula:High-pec, RNA in situ)
- ssr3 (signal sequence receptor, gamma): (Hatching:Long-pec, RNA in situ); (Pharyngula:High-pec, RNA in situ)
- ssr4 (signal sequence receptor, delta): (Pharyngula:High-pec, RNA in situ); (Hatching:Long-pec, RNA in situ)
- tgfbi (transforming growth factor, beta-induced): (Pharyngula:High-pec, RNA in situ); (Hatching:Long-pec, RNA in situ)
- tram2 (translocation associated membrane protein 2): (Pharyngula:High-pec, RNA in situ); (Hatching:Long-pec, RNA in situ)
- wu:fb81g07: (Hatching:Long-pec, RNA in situ); (Larval:Protruding-mouth, RNA in situ); 1 more
